# GO0071425 hemopoietic stem cell proliferation

Organism: Homo sapiens
Source: miEAA, miRWalk GO mature

microRNAs (37):
hsa-miR-29a-3p, hsa-miR-106b-5p, hsa-miR-30a-5p, hsa-miR-16-5p, hsa-miR-19a-3p, hsa-miR-27a-3p, hsa-miR-17-5p, hsa-miR-122-5p, hsa-miR-124-3p, hsa-let-7e, hsa-miR-215-5p, hsa-miR-103a-3p, hsa-miR-9-5p, hsa-miR-128-3p, hsa-miR-125a-5p, hsa-miR-186-5p, hsa-miR-98-5p, hsa-miR-423-5p, hsa-miR-20a-5p, hsa-miR-15a-5p, hsa-miR-181a-5p, hsa-miR-148b-3p, hsa-miR-34a-5p, hsa-miR-24-3p, hsa-miR-106a-5p,
hsa-miR-221-3p, hsa-miR-1301-3p, hsa-miR-93-5p, hsa-let-7e-5p, hsa-miR-192-5p, hsa-miR-92a-3p, hsa-miR-155-5p, hsa-miR-335-5p, hsa-miR-342-3p, hsa-miR-132-3p, hsa-miR-218-5p, hsa-miR-21-5p
